Organism: Homo sapiens
Source: Harmonizome dataset GeneRIF Biological Term Annotations
Set type: biological term
Association: gene-biological term associations from literature-supported statements describing functions of genes
Measurement: association by literature curation

Genes (2):
MARS1, HBB

Set: mars
methionyl-tRNA synthetase. This gene encodes a member of the class I family of aminoacyl-tRNA synthetases. These enzymes play a critical role in protein biosynthesis by charging tRNAs with their cognate amino acids. The encoded protein is a component of the multi-tRNA synthetase complex and catalyzes the ligation of methionine to tRNA molecules. [provided by RefSeq, Jan 2011] (NCBI Entrez Gene Database, 4141)
